WP80 Nucleotide GPCRs
Homo sapiens, miEAA, miRWalk Pathways mature

microRNAs (4):
- hsa-miR-128-3p
- hsa-miR-26b-5p
- hsa-miR-27b-3p
- hsa-miR-335-5p
